Organism: Saccharomyces cerevisiae S288C
Source: Gene Ontology annotations
Aspect: biological process
Evidence codes: IBA biological aspect of ancestor; IDA direct assay; IEA electronic annotation; IMP mutant phenotype

Genes annotated directly (5):
- GAL1 (galactokinase): involved in, IMP PMID:13495476; IDA PMID:14144
- GAL10 (bifunctional UDP-glucose 4-epimerase/aldose 1-epimerase): involved in, IMP PMID:14158615; IDA PMID:14764091; IEA
- GAL7 (UDP-glucose:hexose-1-phosphate uridylyltransferase): involved in, IMP PMID:14158615; IDA PMID:387754; IBA; IEA
- YHR210C (aldose 1-epimerase superfamily protein): involved in, IBA
- YNR071C (aldose 1-epimerase superfamily protein): involved in, IBA

GO term: beta-D-galactose catabolic process via UDP-galactose, Leloir pathway
The chemical reactions and pathways resulting in the breakdown of beta-D-galactose, via the intermediate UDP-galactose.
Identifier: GO:0033499
Synonyms: galactose breakdown via UDP-galactose; galactose catabolism via UDP-galactose; galactose degradation via UDP-galactose; Leloir Pathway
Parent terms: is a galactose catabolic process; is a organophosphate metabolic process; is a carbohydrate derivative metabolic process
